# MP:0005181 decreased circulating estradiol level

Organism: Mus musculus
Source: Enrichr library MGI Mammalian Phenotype 2017
Set type: genes associated with a phenotype

Genes (21):
Lhb, Abca1, Inhba, Prl, Irs2, Esr1, Lhcgr, Kdm5b, Ghr, Ncoa3, Ddr2, Gnrhr, Kiss1r, Clock, Fshr, Safb, Prlr, Sgpl1, Cyp19a1, Tiparp, Kiss1
